# MEHMO syndrome

Organism: Caenorhabditis elegans
Source: Alliance of Genome Resources disease annotations
Evidence codes: IEA electronic annotation

A syndromic X-linked intellectual disability characterized by severe intellectual deficit, epilepsy, microcephaly, hypogenitalism and obesity with variable occurrence of growth delay and diabetes that has material basis in hemizygous mutation in the EIF2S3 gene on chromosome Xp22.

Associated genes (1):
- eif-2gamma (protein-synthesizing GTPase): implicated via orthology, IEA based on EIF2S3 (Hsa), GCD11 (Sce)

Identifier: DOID:0060801
Synonyms: Borck type of X-linked syndromic mental retardation; EIF2S3-RELATED CONDITION; MEHMO; mental retardation, epileptic seizures, hypogonadism and hypogenitalism, microcephaly, and obesity; MRXS20; MRXS25
Parent terms: is a syndromic X-linked intellectual disability; is a X-linked recessive disease; is a microcephaly; is a epilepsy; is a hypogonadism; is a syndrome; is a obesity
